# SLC25A39

Organism: Homo sapiens
Source: miEAA, miRTarBase mature

microRNAs (6):
hsa-miR-324-3p, hsa-miR-7-5p, hsa-miR-103a-3p, hsa-miR-1226-3p, hsa-miR-16-5p, hsa-miR-124-3p
